Organism: Rattus norvegicus
Source: Reactome, Enrichment Map gene sets
Note: members projected from human orthologs

Genes (26):
Plbd1, Abhd4, Mboat2, Pla2g6, Pla2g4c, Pla2g4f, Pla2g4e, Pla2g4a, Plaat5, Pla2g2d, Pla2g3, Pnpla8, Pla2g12a, Pla2g4b, Mboat1, Lpcat3, Pla2g10, Lpcat4, Plaat1, Pla2g1b, Pla2g2a, Pla2g5, Pla2r1, Pla2g2f, Pla2g4d,
Plaat3

Pathway: Acyl chain remodelling of PE
Identifier: R-RNO-1482839.1
